GO term: acrosin binding
Species: Canis lupus familiaris
Database: Gene Ontology annotations
Description: Binding to acrosin, a protein that is found in the acrosomes of sperm and possesses protease and carbohydrate binding activities.
Identifier: GO:0032190
Parent terms: is a enzyme binding
Aspect: molecular function
Evidence codes: IBA biological aspect of ancestor; IEA electronic annotation

Genes annotated directly (4):
- ZP3 (zona pellucida glycoprotein 3): enables, IBA; IEA
- ZP4 (zona pellucida glycoprotein 4): enables, IBA; IEA
- SERPINA5 (serpin family A member 5): enables, IEA
- ZP2 (zona pellucida glycoprotein 2): enables, IBA; IEA
